microRNA set: extracellular space
Species: Mus musculus
Database: miEAA, miRPathDB GO Cellular component mature

microRNAs (10):
mmu-miR-133b-3p, mmu-miR-1905, mmu-miR-1960, mmu-miR-27a-5p, mmu-miR-291b-3p, mmu-miR-3074-1-3p, mmu-miR-331-3p, mmu-miR-467c-5p, mmu-miR-467d-5p, mmu-miR-673-3p
